# bloodstream form

Organism: Homo sapiens
Source: Harmonizome dataset TISSUES Text-mining Tissue Protein Expression Evidence Scores
Set type: tissue
Association: protein-tissue associations from automated text-mining of biomedical literature
Measurement: association by text-mining

When living in the mammalian bloodstream T. brucei has neither a functional Krebs cycle nor oxidative phosphorylation nor does it store any carbohydrates. In the bloodstream form. Its metabolism is restricted to the glycolytic pathway alone. (BRENDA Tissue and Enzyme Source Ontology, BTO_0000134)

Genes (182):
ZC3H18, TENT2, SLC19A2, FYTTD1, SMARCA1, POLI, TTC29, FIGN, LSM12, PIGK, TF, MOB1B, PIGL, NOP58, POLR2I, ISCA2, CHN2, NTSR1, GAPDH, GNPNAT1, TIMM17A, MOB1A, TFRC, GAPDHS, TKTL2,
PGAM2, DNAH8, TRIM55, POLR2G, PGAM1, BPGM, CDC23, UGGT1, CDK12, ANAPC11, SRM, PIGB, SMC5, TDH, SLC46A1, PARP3, PRMT6, ARHGEF19, ODC1, TMSB10, MCMBP, RAB1A, NOP56, PFKM, SEC24B,
PCYT2, AURKB, ARL2, HNRNPF, SEC63, SEC61A1, NAGPA, SMARCA4, CTSL, SMARCA2, ACTA2, ASAP1, PIGT, RFK, LAP3, U2AF2, PPP5C, KCNK3, IDH2, ACP3, STRBP, NMT1, ISYNA1, TBPL1, CDC16,
RAB13, PDE11A, TINF2, ALB, KLF11, MAN1A1, PRODH, MARS1, ZNF347, MCM4, CDC27, TRIM63, PFKFB2, MAP2K1, AARS1, CTRL, ICMT, MTAP, MPI, G6PD, GCM1, APOL1, CRK, RNF31, PTDSS1,
DDX47, TKT, SEPSECS, DCTD, HLA-DMA, RAB2A, AMPD3, PLK1, NME1-NME2, TAMALIN, AMD1, SPAST, PRMT5, PGLS, CNR1, GRIP1, POLL, DNM2, GDF6, EIF2AK4, MVK, CCNB2, CTSH, ACSS2, UMPS,
NME2, GADD45G, DNASE2, FTL, FTH1, FANCL, PGM3, IL31RA, DHODH, IMPA1, SCD, ZC3H13, DUT, NPTN, GOLPH3, A4GALT, MGAM, CETN3, FKBP1A, MCOLN1, DMRTA1, SOD1, DPAGT1, UGP2, ATP12A,
ATP4A, LMAN1, PGD, HAMP, RRM1, CSN1S1, TNFRSF11A, MDH1, ASNS, DDX19B, NAT1, CRAT, NRGN, WARS1, PFKFB3, ENGASE, DNAJB1, CFB, MGAT5, CR1, APEH, EIF4G1, FDPS, TP63, RACK1,
CFAP410, PRDX6, TOP1, HNRNPDL, MCM7, CCL8, APRT
